Organism: Homo sapiens
Source: Harmonizome dataset TargetScan Predicted Conserved microRNA Targets
Set type: microRNA
Association: target gene-microRNA associations predicted using conserved miRNA seed sequences
Measurement: association by computational motif search

Genes (148):
- ORC4 (origin recognition complex subunit 4)
- PTPRJ (protein tyrosine phosphatase receptor type J)
- CALCR (calcitonin receptor)
- SWT1 (SWT1 RNA endoribonuclease homolog)
- CA2 (carbonic anhydrase 2)
- SP4 (Sp4 transcription factor)
- ADGRL2 (adhesion G protein-coupled receptor L2)
- ZNF608 (zinc finger protein 608)
- DPP10 (dipeptidyl peptidase like 10)
- GEN1 (GEN1 structure-specific endonuclease)
- CAMTA2 (calmodulin binding transcription activator 2)
- ATP1B3 (ATPase Na+/K+ transporting subunit beta 3)
- NEO1 (neogenin 1)
- FMO1 (flavin containing dimethylaniline monoxygenase 1)
- BMPER (BMP binding endothelial regulator)
- PDE10A (phosphodiesterase 10A)
- DCAF10 (DDB1 and CUL4 associated factor 10)
- GTPBP10 (GTP binding protein 10)
- PPFIA1 (PPFI scaffold protein A1)
- MTDH (metadherin)
- TMEM50B (transmembrane protein 50B)
- KIAA1671 (KIAA1671)
- USP27X (ubiquitin specific peptidase 27 X-linked)
- RIPOR1 (RHO family interacting cell polarization regulator 1)
- ARK2N (arkadia (RNF111) N-terminal like PKA signaling regulator 2N)
- SGCB (sarcoglycan beta)
- KMT2C (lysine methyltransferase 2C)
- NEUROG2 (neurogenin 2)
- CACNA1B (calcium voltage-gated channel subunit alpha1 B)
- KCNC1 (potassium voltage-gated channel subfamily C member 1)
- DNAJA2 (DnaJ heat shock protein family (Hsp40) member A2)
- NWD2 (NACHT and WD repeat domain containing 2)
- SLC30A4 (solute carrier family 30 member 4)
- SAMTOR (S-adenosylmethionine sensor upstream of mTORC1)
- EPB41L4B (erythrocyte membrane protein band 4.1 like 4B)
- KLHL12 (kelch like family member 12)
- SLC16A7 (solute carrier family 16 member 7)
- BNIP3L (BCL2 interacting protein 3 like)
- MARK2 (microtubule affinity regulating kinase 2)
- HOXB4 (homeobox B4)
- ACVR2B (activin A receptor type 2B)
- KLHL2 (kelch like family member 2)
- STRBP (spermatid perinuclear RNA binding protein)
- BRWD3 (bromodomain and WD repeat domain containing 3)
- CDC42BPA (CDC42 binding protein kinase alpha)
- ZNF532 (zinc finger protein 532)
- RERE (arginine-glutamic acid dipeptide repeats)
- KERA (keratocan)
- TMEM184B (transmembrane protein 184B)
- XPO7 (exportin 7)
- RBMS2 (RNA binding motif single stranded interacting protein 2)
- TNS3 (tensin 3)
- CEP44 (centrosomal protein 44)
- RAPGEFL1 (Rap guanine nucleotide exchange factor like 1)
- SLC25A25 (solute carrier family 25 member 25)
- SLC45A3 (solute carrier family 45 member 3)
- ERBB2 (erb-b2 receptor tyrosine kinase 2)
- GNAQ (G protein subunit alpha q)
- USP11 (ubiquitin specific peptidase 11)
- STX18 (syntaxin 18)
- IRAK3 (interleukin 1 receptor associated kinase 3)
- CUL4B (cullin 4B)
- CPEB4 (cytoplasmic polyadenylation element binding protein 4)
- PTPN11 (protein tyrosine phosphatase non-receptor type 11)
- LRRC4 (leucine rich repeat containing 4)
- NR6A1 (nuclear receptor subfamily 6 group A member 1)
- MED13L (mediator complex subunit 13L)
- SNPH (syntaphilin)
- TRABD2B (TraB domain containing 2B)
- CSRNP3 (cysteine and serine rich nuclear protein 3)
- DNAJC8 (DnaJ heat shock protein family (Hsp40) member C8)
- WBP1L (WW domain binding protein 1 like)
- MEIS2 (Meis homeobox 2)
- ZBBX (zinc finger B-box domain containing)
- PIP5K1A (phosphatidylinositol-4-phosphate 5-kinase type 1 alpha)
- RAPGEF5 (Rap guanine nucleotide exchange factor 5)
- SLC4A4 (solute carrier family 4 member 4)
- CDC42SE2 (CDC42 small effector 2)
- BSDC1 (BSD domain containing 1)
- TBC1D12 (TBC1 domain family member 12)
- TM9SF3 (transmembrane 9 superfamily member 3)
- ZNF148 (zinc finger protein 148)
- RNF170 (ring finger protein 170)
- SHC1 (SHC adaptor protein 1)
- SNX27 (sorting nexin 27)
- ASB7 (ankyrin repeat and SOCS box containing 7)
- MEF2C (myocyte enhancer factor 2C)
- SSR3 (signal sequence receptor subunit 3)
- HLF (HLF transcription factor, PAR bZIP family member)
- WASF3 (WASP family member 3)
- R3HDM2 (R3H domain containing 2)
- TTLL4 (tubulin tyrosine ligase like 4)
- PIK3R1 (phosphoinositide-3-kinase regulatory subunit 1)
- BRD3 (bromodomain containing 3)
- GFPT2 (glutamine--fructose-6-phosphate transaminase 2)
- TFRC (transferrin receptor)
- ELAVL3 (ELAV like RNA binding protein 3)
- PIP4K2A (phosphatidylinositol-5-phosphate 4-kinase type 2 alpha)
- BMERB1 (bMERB domain containing 1)
- STX16 (syntaxin 16)
- MAFG (MAF bZIP transcription factor G)
- SDK1 (sidekick cell adhesion molecule 1)
- KPNA1 (karyopherin subunit alpha 1)
- RGS6 (regulator of G protein signaling 6)
- BNC2 (basonuclin zinc finger protein 2)
- SELENOT (selenoprotein T)
- NR4A3 (nuclear receptor subfamily 4 group A member 3)
- TMEM167A (transmembrane protein 167A)
- AGAP1 (ArfGAP with GTPase domain, ankyrin repeat and PH domain 1)
- CNBP (CCHC-type zinc finger nucleic acid binding protein)
- EFNA3 (ephrin A3)
- RUNX1T1 (RUNX1 partner transcriptional co-repressor 1)
- DCAF12 (DDB1 and CUL4 associated factor 12)
- TNFAIP8L2-SCNM1 (TNFAIP8L2-SCNM1 readthrough)
- SCNM1 (sodium channel modifier 1)
- BSN (bassoon presynaptic cytomatrix protein)
- TCEANC2 (transcription elongation factor A N-terminal and central domain containing 2)
- SPRYD7 (SPRY domain containing 7)
- PTCH1 (patched 1)
- DAZL (deleted in azoospermia like)
- TLN1 (talin 1)
- SLC7A11 (solute carrier family 7 member 11)
- SMG1 (SMG1 nonsense mediated mRNA decay associated PI3K related kinase)
- CREBRF (CREB3 regulatory factor)
- KIAA0232 (KIAA0232)
- MBNL1 (muscleblind like splicing regulator 1)
- PAPOLG (poly(A) polymerase gamma)
- CCDC142 (coiled-coil domain containing 142)
- PPM1B (protein phosphatase, Mg2+/Mn2+ dependent 1B)
- APBA1 (amyloid beta precursor protein binding family A member 1)
- MCFD2 (multiple coagulation factor deficiency 2, ER cargo receptor complex subunit)
- HTR2C (5-hydroxytryptamine receptor 2C)
- QKI (QKI, KH domain containing RNA binding)
- SCAMP1 (secretory carrier membrane protein 1)
- BMP8B (bone morphogenetic protein 8b)
- NEXMIF (neurite extension and migration factor)
- ANTXR2 (ANTXR cell adhesion molecule 2)
- CALM1 (calmodulin 1)
- TNPO1 (transportin 1)
- GABRB2 (gamma-aminobutyric acid type A receptor subunit beta2)
- NUFIP2 (nuclear FMR1 interacting protein 2)
- TIMP3 (TIMP metallopeptidase inhibitor 3)
- SLC26A2 (solute carrier family 26 member 2)
- POU2F1 (POU class 2 homeobox 1)
- SNX13 (sorting nexin 13)
- TMOD2 (tropomodulin 2)
- NEGR1 (neuronal growth regulator 1)
- PDE4D (phosphodiesterase 4D)

Gene list: hsa-miR-3664-5p
Link: http://www.targetscan.org/cgi-bin/targetscan/vert_70/targetscan.cgi?mirg=hsa-miR-3664-5p
